Organism: Homo sapiens
Source: Enrichr library BioPlex 2017
Set type: proteins that physically interact with the named protein or belong to its complex
Resource: http://bioplex.hms.harvard.edu/

Genes (18):
- CACNG5 (calcium voltage-gated channel auxiliary subunit gamma 5)
- ZNF169 (zinc finger protein 169)
- PRG3 (proteoglycan 3, pro eosinophil major basic protein 2)
- RPF1 (ribosome production factor 1 homolog)
- RBM4B (RNA binding motif protein 4B)
- PSME3 (proteasome activator subunit 3)
- L3MBTL1 (L3MBTL histone methyl-lysine binding protein 1)
- VWCE (von Willebrand factor C and EGF domains)
- SKAP1 (src kinase associated phosphoprotein 1)
- FBL (fibrillarin rRNA 2'-O-methyltransferase)
- EFEMP1 (EGF-like fibulin extracellular matrix protein 1)
- ZNF707 (zinc finger protein 707)
- ZNF324B (zinc finger protein 324B)
- LZTS2 (leucine zipper tumor suppressor 2)
- NXF2 (nuclear RNA export factor 2)
- TRIM10 (tripartite motif containing 10)
- RFPL4B (ret finger protein like 4B)
- ZNF785 (zinc finger protein 785)

Gene list: ZNF324
